Organism: Danio rerio
Source: Alliance of Genome Resources disease annotations
Evidence codes: IEA electronic annotation

Associated genes (1):
- psmb10 (proteasome 20S subunit beta 10): implicated via orthology, IEA based on PSMB10 (Hsa)

Disease: proteosome-associated autoinflammatory syndrome 5
A proteasome-associated autoinflammatory syndrome that is characterized by recurrent, polymorphic disseminated cutaneous rash with annular lesions, non-specific lymphocytic infiltration, fever, failure to thrive, persistent hepatosplenomegaly, emaciated face, long slender fingers, levated acute-phase reactants and microcytic anemia and that has material basis in homozygous mutation in the PSMB10 gene on chromosome 16q22.
Identifier: DOID:0060919
Synonyms: PRAAS5; PROTEASOME-ASSOCIATED AUTOINFLAMMATORY SYNDROME 5
Parent terms: is a autosomal recessive disease; is a proteasome-associated autoinflammatory syndrome
